Megalencephalic Leukoencephalopathy with Subcortical Cysts 3
Homo sapiens, Rat Genome Database disease ontology annotations

A neurodegenerative disorder characterized by increased head circumference in infancy followed by progressive motor and cognitive decline in early childhood. Caused by heterozygous mutation in the GPRC5B gene on chromosome 16p12.

Identifier: DOID:9001940
Synonyms: MLC3
Parent terms: is a megalencephalic leukoencephalopathy with subcortical cysts
Evidence codes: IAGP association of genotype and phenotype

Genes annotated directly (1):
- GPRC5B (G protein-coupled receptor class C group 5 member B): IAGP from ClinVar; IAGP from OMIM; IAGP from ClinVar PMID:25741868
